Panel: Fetal anomalies (part 2 of 9)
Species: Homo sapiens
Database: PanelApp Australia gene panels (green: diagnostic grade; amber: borderline; red: low evidence)
Description: The Fetal Anomalies panel is intended to be used in the prenatal setting where multidisciplinary review (e.g. clinical geneticist, maternal-fetal medicine specialist, genetic pathologist, clinical scientist, paediatric subspecialist) considers a monogenic disorder is likely based on the presenting clinical features. It can also be used to direct analysis as part of fetal molecular autopsy. Common example clinical indications include: • Multiple structural anomalies • Suspected skeletal dysplasias (IUGR of placental origin should be excluded) • Large echogenic kidneys (in the absence of ureter or bladder outlet obstruction) • Major CNS abnormalities (excluding neural tube defects) • Multiple contractures (excluding isolated bilateral talipes) • Nuchal translucency of greater than 6.5mm plus another anomaly (that can include a minor finding) • Isolated non-immune fetal hydrops (detected at or after the routine 18-20-week scan in the second or third trimesters), defined as fluid/oedema in at least two compartments (e.g. skin, pleural, pericardial or ascites). Chromosomal microarray is strongly recommended prior to genomic testing. More targeted panels such as Hydrops, Ventriculomegaly, Arhthrogryposis are also available. This panel is based on a targeted virtual gene panel for developmental disorders developed by the PAGE (Prenatal Assessment of Genomes and Exomes) group, Lord et al 2019, and subsequent refinement by Genomics England/NHS Genomic Medicine Service. It incorporates panels used in the Melbourne Genomics Perinatal Molecular Autopsy study.

Genes on the panel, continued:
- COX15: amber, (biallelic; Mitochondrial complex IV deficiency, nuclear type 6, MIM# 615119) PMID:21412973 PMID:33746038
- KIF1A: green, (monoallelic; NESCAV syndrome, MIM# 614255) PMID:28970574 PMID:22258533
- MYH6: green, (both monoallelic and biallelic; Atrial septal defect 3 (MIM#614089); MYH-6 related congenital heart defects MONDO:0800442) PMID:20656787 PMID:29969989
- PTCHD1: red, (x-linked; intellectual disability MIM#300830) PMID:33856728 PMID:25131214
- GPC3 (glypican 3): green, (x-linked; Simpson-Golabi-Behmel syndrome, type 1, MIM# 312870)
- COL2A1: green, (monoallelic; Collagenopathy type 2 alpha 1, MONDO:0022800)
- CALCRL: red, (biallelic; Lymphatic malformation 8, MONDO:0032907; Lymphatic malformation 8, OMIM:618773) PMID:16537897 PMID:30115739
- ATRIP: green, (biallelic; Seckel syndrome, MONDO:0019342, ATRIP-related) PMID:23144622 PMID:40029331
- L2HGDH: red, (biallelic; L-2-hydroxyglutaric aciduria, MIM#236792) PMID:20052767
- DEAF1: green, (both monoallelic and biallelic; Neurodevelopmental disorder with hypotonia, impaired expressive language, and with or without seizures 617171; Vulto-van Silfout-de Vries syndrome 615828) PMID:30923367 PMID:24726472
- PIEZO2: green, (both monoallelic and biallelic; Marden-Walker syndrome, MIM# 248700; Arthrogryposis, distal, type 3, MIM# 114300) PMID:24726473 PMID:30941898
- ASAH1: green, (biallelic; Farber lipogranulomatosis, MIM# 228000) PMID:11241842
- NR5A1: green, (monoallelic; 46, XX sex reversal 4 (MIM#617480); 46XY sex reversal 3 (MIM#612965)) PMID:31513305
- WDR37: green, (monoallelic; Neurooculocardiogenitourinary syndrome MIM#618652)
- DOCK7: green, (biallelic; Developmental and epileptic encephalopathy 23 MIM#615859) PMID:24814191 PMID:30771731
- DRC4: red, (biallelic; Ciliary dyskinesia, primary, 33, MIM# 616726) PMID:30166424 PMID:19043402
- OPHN1: green, (x-linked; Intellectual developmental disorder, X-linked syndromic, Billuart type (MIM#300486)) PMID:20528889 PMID:9582072
- SLC30A5: amber, (biallelic; Cardiomyopathy MONDO:0004994, SLC30A5-related; Perinatal lethal cardiomyopathy) PMID:33547425 PMID:12095919
- PHIP: red, (monoallelic; Chung-Jansen syndrome, MIM#617991) PMID:29209020 PMID:27900362
- SDCCAG8: green, (biallelic; Bardet-Biedl syndrome 16, MIM# 615993; MONDO:0014444) PMID:20835237 PMID:22626039
- MAP3K1: green, (monoallelic; 46XY sex reversal 6 (MIM#613762)) PMID:21129722 PMID:32986312
- HPD: red, (both monoallelic and biallelic (but biallelic mutations cause a more severe disease form); Hawkinsinuria (MIM#140350), AD; Tyrosinemia type III (MIM#276710), AR) PMID:10942115 PMID:17560158
- H1-4: green, (monoallelic; Rahman syndrome, OMIM:617537; Rahman syndrome, MONDO:0044323) PMID:28475857 PMID:33270410
- HMGB1 (high mobility group box 1): green, (monoallelic; Neurodevelopmental disorder MONDO:0700092, HMGB1-related; microcephaly) PMID:34164801 PMID:36755093
- CUL4B: green, (x-linked; Mental retardation, X-linked, syndromic 15 (Cabezas type), MIM# 300354) PMID:17236139 PMID:19377476
- DLD: red, (biallelic; Dihydrolipoamide dehydrogenase deficiency MIM#246900) PMID:3769994 PMID:8506365
- ZBTB20: green, (monoallelic; Primrose syndrome, MIM# 259050) PMID:25017102 PMID:27061120
- RAPSN: green, (biallelic; Myasthenic syndrome, congenital, 11, associated with acetylcholine receptor deficiency, MIM#616326; Fetal akinesia deformation sequence 2, MIM# 618388)
- ARL6: green, (biallelic; Bardet-Biedl syndrome 3, MIM# 600151) PMID:15258860 PMID:32361989
- MNX1: green, (monoallelic; Currarino syndrome, MIM# 176450)
- CTU2: green, (biallelic; Microcephaly, facial dysmorphism, renal agenesis, and ambiguous genitalia syndrome, MIM#618142) PMID:27480277 PMID:26633546
- B3GALNT2: green, (biallelic; Muscular dystrophy-dystroglycanopathy (congenital with brain and eye anomalies, type A, 11, MIM# 615181; MONDO:0014071) PMID:23453667 PMID:33290285
- TBC1D23: amber, (biallelic; Pontocerebellar hypoplasia, type 11, MIM# 617695) PMID:28823707 PMID:28823706
- NOVA2: green, (monoallelic; Neurodevelopmental disorder with or without autistic features and/or structural brain abnormalities, MIM#	618859) PMID:32197073
- IRS4: red, (x-linked; Hypothyroidism, congenital, nongoitrous, 9- MIM#301035) PMID:34566885 PMID:34225927
- KARS1: red, (biallelic; Leukoencephalopathy with or without deafness (LEPID), MIM#619147) PMID:26741492 PMID:31618474
- XRCC4 (X-ray repair cross complementing 4): green, (biallelic; Short stature, microcephaly, and endocrine dysfunction, MIM#616541) PMID:25839420 PMID:25728776
- ALG9: green, (biallelic; Congenital disorder of glycosylation, type Il, MIM#608776; Gillessen-Kaesbach-Nishimura syndrome, MIM# 263210) PMID:25966638 PMID:28932688
- BRF1: green, (biallelic; Cerebellofaciodental syndrome - MIM#616202) PMID:25561519 PMID:25561519
- OTX2: green, (monoallelic; Microphthalmia, syndromic 5, MIM# 610125) PMID:24859618
- IFT38: red, (biallelic; Leber congenital amaurosis, MONDO:0018998, CLUAP1-related; Ciliopathy, MONDO:0005308, CLUAP1-related) PMID:34209753 PMID:28679688
- NUBP2: amber, (biallelic; Neurodevelopmental disorder, MONDO:0700092) PMID:39867373
- COL4A2: green, (monoallelic; Brain small vessel disease 2, MIM# 614483; Porencephaly) PMID:32732225 PMID:30315939
- FLRT3: red, (monoallelic; Hypogonadotropic hypogonadism 21 with anosmia (MIM# 615271)) PMID:23643382 PMID:31200363
- KRAS: green, (monoallelic; Noonan syndrome 3, MIM# 609942; Cardiofaciocutaneous syndrome 2, MIM# 615278) PMID:21797849 PMID:16474404
- RPGRIP1L: green, (biallelic; Joubert syndrome 7, MIM# 611560; Meckel syndrome 5, MIM# 611561) PMID:17558409 PMID:17558407
- BRD4: green, (monoallelic; Cornelia de Lange syndrome, MONDO:0016033) PMID:30302754
- COL3A1: green, (both monoallelic and biallelic; Polymicrogyria with or without vascular-type ehlers-danlos syndrome, MIM # 618343; Ehlers-Danlos syndrome, vascular type, MIM# 130050) PMID:28742248 PMID:24922459
- TTC12: red, (biallelic; Ciliary dyskinesia, primary, 45 - MIM#618801) PMID:31978331
- PSAT1: green, (biallelic; Neu-Laxova syndrome 2, MONDO:0014466; Neu-Laxova syndrome 2, OMIM:616038) PMID:25152457 PMID:31903955
- SPINT2: green, (biallelic; Diarrhoea 3, secretory sodium, congenital, syndromic - MIM#270420; congenital secretory sodium diarrhea 3 - MONDO#0010036) PMID:19185281 PMID:20009592
- ERCC1 (ERCC excision repair 1, endonuclease non-catalytic subunit): green, (biallelic; Cerebrooculofacioskeletal syndrome 4, MIM# 610758; MONDO:0012554) PMID:17273966 PMID:23623389
- ALDH3A2: red, (biallelic; Sjogren-Larsson syndrome MIM#270200; spasticity) PMID:31273323
- SYNCRIP: green, (monoallelic; SYNCRIP-related neurodevelopmental disorder) PMID:34157790 PMID:39487702
- SCN4A: green, (both monoallelic and biallelic (but biallelic mutations cause a more severe disease form); Congenital myopathy 22B, severe fetal, MIM# 620369; Myasthenic syndrome, congenital, 16 MIM#614198) PMID:26700687
- SRD5A2: green, (biallelic; Pseudovaginal perineoscrotal hypospadias 264600) PMID:12843198 PMID:11869378
- SCAF4: green, (monoallelic; Fliedner-Zweier syndrome, MIM#620511)
- LIPA: green, (biallelic; Wolman disease, 278000; Fetal hydrops) PMID:12666227 PMID:28374935
- PRDM15: amber, (biallelic; Holoprosenephaly; Steroid resistant nephrotic syndrome)
- IDUA: green, (biallelic; Mucopolysaccharidosis Ih (MIM#607014); Mucopolysaccharidosis Ih/s (MIM#607015)) PMID:27928775
- GANAB: red, (monoallelic; Polycystic kidney disease 3 with or without polycystic liver disease, MONDO:0010916; Polycystic kidney disease 3, OMIM:600666)
- SPTAN1: red, (monoallelic; Developmental and epileptic encephalopathy 5, MIM# 613477) PMID:20493457 PMID:22258530
- FAAP100: green, (biallelic; Fanconi anaemia, complementation group X, MIM# 621258) PMID:40244696 PMID:40232843
- GAA: green, (biallelic; Glycogen storage disease II MIM#232300)
- DARS1: green, (biallelic; Hypomyelination with brainstem and spinal cord involvement and leg spasticity, MIM# 615281) PMID:25527264 PMID:23643384
- MYCN: green, (monoallelic; Feingold syndrome 1 (MIM#164280); Megalencephaly-polydactyly syndrome, MIM# 620748) PMID:18470948 PMID:37710961
- HADH: red, (biallelic; 3-hydroxyacyl-CoA dehydrogenase deficiency, MIM#231530; Hyperinsulinemic hypoglycemia, familial, 4, MIM#609975)
- SCN8A (sodium voltage-gated channel alpha subunit 8): red, (monoallelic; Developmental and epileptic encephalopathy 13, MIM#614558, dominant and recessive; Myoclonus, familial, 2, MIM# 618364)
- NFIA (nuclear factor I A): green, (monoallelic; Brain malformations with or without urinary tract defects - MIM#613735) PMID:35018717 PMID:33973697
- MESD: green, (biallelic; Osteogenesis imperfecta, type XX, OMIM:618644; Osteogenesis imperfecta, type 20, MONDO:0032846) PMID:31564437
- LTBP4: green, (biallelic; Cutis laxa, autosomal recessive, type IC, MIM# 613177) PMID:22829427
- TMEM107: green, (biallelic; Joubert syndrome 29, OMIM:617562; Orofaciodigital syndrome 16, MONDO:0033045) PMID:26595381 PMID:26123494
- TSHR: green, (both monoallelic and biallelic; Hyperthyroidism, nonautoimmune - MIM#609152; Hypothyroidism, congenital, nongoitrous, 1 - MIM#275200) PMID:23295291 PMID:9360555
- HMGA2: green, (monoallelic; Silver-Russell syndrome 5, OMIM:618908; Silver-Russell syndrome 5, MONDO:0020795) PMID:32421827 PMID:29655892
- KCNJ2: green, (monoallelic; Andersen syndrome, OMIM:170390; Andersen-Tawil syndrome, MONDO:0008222) PMID:20301441
- NT5C3A: red, (biallelic; Anaemia, haemolytic, due to UMPH1 deficiency, MIM# 266120) PMID:11369620 PMID:12714505
- EDN3: green, (both monoallelic and biallelic; Central hypoventilation syndrome, congenital, MIM# 209880; Waardenburg syndrome, type 4B, MIM# 613265) PMID:11303518
- PLEKHA5: amber, (monoallelic; cleft lip; cleft palate) PMID:29805042
- CCDC57: red, (biallelic; Visceral heterotaxy, MONDO:0018677, CCDC57-related) PMID:41758249
- NTRK2: red, (monoallelic; Obesity, hyperphagia, and developmental delay, MIM# 613886; Developmental and epileptic encephalopathy 58, MIM# 617830) PMID:15494731 PMID:27884935
- BOLA3 (bolA family member 3): amber, (biallelic; Multiple mitochondrial dysfunctions syndrome 2 with hyperglycinemia, MIM# 614299) PMID:30302924 PMID:29654549
- MYBBP1A: green, (biallelic; Hydrops fetalis, MONDO:0015193, MYBBP1A-related) PMID:39191491 PMID:28425981
- FRRS1L: red, (biallelic; Epileptic encephalopathy, early infantile, 37, MIM#616981) PMID:27236917 PMID:27239025
- KCNJ6: red, (monoallelic; Keppen-Lubinsky syndrome, MIM# 614098; MONDO:0013572) PMID:25620207 PMID:29852244
- GLA: red, (x-linked; Fabry disease, 301500) PMID:20301469
- FANCA: green, (biallelic; Fanconi anaemia, complementation group A, MIM# 227650; MONDO:0009215) PMID:20301575 PMID:10094191
- ETFB: green, (biallelic; Glutaric acidaemia IIB, MIM#231680)
- PLAT: green, (biallelic; Syndromic disease, MONDO:0002254, PLAT-related) PMID:39574431 PMID:37808270
- SOX2: green, (monoallelic; Microphthalmia, syndromic 3, MIM# 206900; Optic nerve hypoplasia and abnormalities of the central nervous system, MIM# 206900) PMID:30450772 PMID:28121235
- ADAMTS15: green, (biallelic; Arthrogryposis, distal, type 12, MIM# 620545) PMID:35962790
- AUH: red, (biallelic; 3-methylglutaconic aciduria, type I, MIM# 250950)
- SNX10: red, (biallelic; Osteopetrosis, autosomal recessive 8, OMIM:615085; Autosomal recessive osteopetrosis 8, MONDO:0014040)
- POLR3A: green, (biallelic; Wiedemann-Rautenstrauch syndrome, MIM# 264090) PMID:30323018
- NADSYN1: green, (biallelic; Vertebral, cardiac, renal, and limb defects syndrome 3, MONDO:0030077; Vertebral, cardiac, renal, and limb defects syndrome 3, OMIM:618845) PMID:31883644
- COG8: green, (biallelic; Congenital disorder of glycosylation, type IIh, MIM# 611182) PMID:17220172 PMID:28619360
- MMP9: amber, (biallelic; Metaphyseal anadysplasia 2 - MIM# 613073) PMID:19615667 PMID:28342220
- TRIM37: green, (biallelic; Mulibrey nanism, OMIM #253250)
- USP9X: green, (x-linked; Intellectual developmental disorder 99 MIM#300919; syndromic, female-restricted Intellectual developmental disorder 99 MIM#300968) PMID:31443933 PMID:26833328
- SHMT2: green, (biallelic; Polymicrogyria; corpus callosum anomalies) PMID:33015733
- WBP11: green, (monoallelic; Vertebral, cardiac, tracheoesophageal, renal, and limb defects, #MIM:619227) PMID:33276377
- COLQ: red, (biallelic; Myasthenic syndrome, congenital, 5, MIM#603034) PMID:9689136 PMID:9758617
- PEX14: green, (biallelic; Peroxisome biogenesis disorder 13A (Zellweger), MIM# 614887) PMID:21031596 PMID:18285423
- RAD51: green, (monoallelic; Fanconi anaemia, complementation group R, MIM# 617244) PMID:26253028 PMID:26681308
- TRAPPC11: green, (biallelic; Muscular dystrophy, limb-girdle, autosomal recessive 18 MIM# 615356) PMID:23830518 PMID:26322222
- KIF21A: green, (biallelic; Arthrogryposis multiplex congenita, MONDO:0015168, KIF21A-related) PMID:37921537 PMID:34740919
- KIF7: green, (biallelic; Hydrolethalus syndrome 2, MIM# 614120; Acrocallosal syndrome) PMID:26174511 PMID:21552264
- ALX1: green, (biallelic; Frontonasal dysplasia 3, MIM#613456) PMID:27324866 PMID:20451171
- STIM1: green, (both monoallelic and biallelic; Immunodeficiency 10 - #612783; Myopathy, tubular aggregate, 1	- #160565) PMID:31448844 PMID:20876309
- PYCR1: green, (biallelic; Cutis laxa, autosomal recessive, type IIB, MIM# 612940)
- TSEN54: green, (biallelic; Pontocerebellar hypoplasia type 5, OMIM:610204; Pontocerebellar hypoplasia type 4, OMIM:225753) PMID:16470708 PMID:20952379
- P4HB: green, (monoallelic; Cole-Carpenter syndrome 1, OMIM:112240; Cole-Carpenter syndrome 1, MONDO:0007204) PMID:30063094 PMID:29263160
- CD96: red, (monoallelic; C syndrome, MIM#211750) PMID:17847009
- RAP1B: green, (monoallelic; Thrombocytopenia 1 with multiple congenital anomalies and dysmorphic facies, MIM# 620654) PMID:26280580
- CCBE1: green, (biallelic; Hennekam lymphangiectasia- lymphoedema syndrome MIM# 235510) PMID:19935664 PMID:19911200
- TMEM218: green, (biallelic; Joubert syndrome 39 - MIM#619562) PMID:33791682 PMID:25161209
- CSF1R: green, (biallelic; Brain abnormalities, neurodegeneration, and dysosteosclerosis, MIM# 618476; BANDDOS) PMID:30982609 PMID:33749994
- INVS: green, (biallelic; Nephronophthisis 2, MIM# 602088) PMID:12872123 PMID:19177160
- GFPT1: red, (biallelic; Myasthenia, congenital, 12, with tubular aggregates, OMIM:610542; Congenital myasthenic syndrome 12, MONDO:0012518) PMID:21310273 PMID:30635494
- LZTR1: green, (both monoallelic and biallelic; Noonan syndrome 10, MIM#616564; Noonan syndrome 2, MIM#605275) PMID:25795793 PMID:29469822
- THOC6: green, (biallelic; Beaulieu-Boycott-Innes syndrome, MIM# 613680) PMID:23621916 PMID:26739162
- EP300: green, (monoallelic; Rubinstein-Taybi syndrome 2, MIM# 613684; Menke-Hennekam syndrome , MIM#2 618333) PMID:29506490 PMID:29460469
- COA8: red, (biallelic; Mitochondrial complex IV deficiency, nuclear type 17, MIM#619061) PMID:25175347
- CELSR1: green, (monoallelic; Lymphatic malformation 9, MIM# 619319) PMID:31215153 PMID:31403174
- GLIS3: green, (biallelic; Diabetes mellitus, neonatal, with congenital hypothyroidism, MIM#610199) PMID:21139041
- SLC5A5: green, (biallelic; Thyroid dyshormonogenesis 1 - MIM#274400) PMID:34806438 PMID:34726525
- TMX2: green, (biallelic; Neurodevelopmental disorder with microcephaly, cortical malformations, and spasticity, MONDO:0032887; Neurodevelopmental disorder with microcephaly, cortical ma) PMID:31586943 PMID:31735293
- DMP1: red, (biallelic; Hypophosphatemic rickets, AR MIM#241520) PMID:17033625
- LIG4: green, (biallelic; LIG4 syndrome, MIM#606593) PMID:32534991 PMID:11779494
- GLDC: amber, (biallelic; Glycine encephalopathy (MIM#605899)) PMID:27604308 PMID:2246863
- SELENON: red, (both monoallelic and biallelic; Myopathy, congenital, with fiber-type disproportion  255310; Muscular dystrophy, rigid spine  602771)
- KDM6A: green, (x-linked; Kabuki syndrome 2, MIM# 300867)
- TSEN15: green, (biallelic; Pontocerebellar hypoplasia, type 2F MIM#617026) PMID:27392077 PMID:30914295
- HAAO: green, (biallelic; Vertebral, cardiac, renal, and limb defects syndrome 1 617660) PMID:28792876 PMID:33942433
- SPEG (striated muscle enriched protein kinase): green, (biallelic; Centronuclear myopathy 5, MIM# 615959)
- PEX26: green, (biallelic; Peroxisome biogenesis disorder 7A (Zellweger), MIM# 614872) PMID:21031596
- FGF8: green, (monoallelic; Holoprosencephaly; MONDO:0016296) PMID:20463092 PMID:18596921
- EXOC7: green, (biallelic; Neurodevelopmental disorder with seizures and brain atrophy	MIM#619072) PMID:32103185
- DMRTA2 (DMRT like family A2): amber, (biallelic; Microcephaly, MONDO:0001149, DMRTA2-related) PMID:40541527 PMID:26757254
- ERCC6L2: amber, (biallelic; Bone marrow failure syndrome 2, MIM# 615715) PMID:24507776 PMID:27185855
- MFSD2A: green, (biallelic; Neurodevelopmental disorder with progressive microcephaly, spasticity, and brain imaging abnormalities, MIM# 616486)
- SP110: red, (biallelic; Hepatic venoocclusive disease with immunodeficiency 235550) PMID:20301448 PMID:31721003
- GALE: green, (biallelic; Galactose epimerase deficiency MIM#230350) PMID:21290786
- KMT2B: red, (monoallelic; Dystonia 28, childhood-onset, MIM#617284)
- TMCO1: green, (biallelic; Craniofacial dysmorphism, skeletal anomalies, and mental retardation syndrome, MIM# 213980) PMID:20018682 PMID:23320496
- CPLANE2: green, (biallelic; Ciliopathy, MONDO:0005308, CPLANE2-related) PMID:40593758
- FGD5: amber, (monoallelic; Congenital heart disease - MONDO:0005453, FGD5-related) PMID:41574350 PMID:41199744
- GABRG2: red, (monoallelic; Epileptic encephalopathy, early infantile, 74 618396; Epilepsy, generalized, with febrile seizures plus, type 3, 607681) PMID:11326274 PMID:11326275
- SHANK3 (SH3 and multiple ankyrin repeat domains 3): red, (monoallelic; Phelan-McDermid syndrome, MONDO:0011652; Phelan-McDermid syndrome, OMIM:606232) PMID:16284256 PMID:17173049
- PDE10A: red, (both monoallelic and biallelic; Dyskinesia, limb and orofacial, infantile-onset, MIM#616921; Striatal degeneration, autosomal dominant, MIM#616922) PMID:27058446
- SYT2: green, (both monoallelic and biallelic; Myasthenic syndrome, congenital, 7, presynaptic, MIM# 616040; Myasthenic syndrome, congenital, 7B, presynaptic, autosomal recessive MIM#619461) PMID:25192047 PMID:32776697
- HAND1: green, (monoallelic; Congenital heart disease, MONDO:0005453) PMID:39537763 PMID:39107573
- AHCY: amber, (biallelic; S-adenosylhomocysteine hydrolase deficiency; Fetal hydrops) PMID:20852937 PMID:31957987
- WSB2: green, (biallelic; Luo-Agrawal neurodevelopmental syndrome, MIM# 621552)
- SHH: green, (monoallelic; 1. Holoprosencephaly 3 (MIM#142945), AD; 2. Microphthalmia with coloboma 5 (MIM#611638), AD) PMID:21976454 PMID:12503095
- MTM1 (myotubularin 1): green, (x-linked; Myotubular myopathy, X-linked, MIM# 310400)
- SPRED2: green, (biallelic; Noonan syndrome 14, MIM# 619745) PMID:34626534
- DHFR: red, (biallelic; Megaloblastic anaemia due to dihydrofolate reductase deficiency, MIM# 613839) PMID:21310276 PMID:21310277
- SENP7: green, (biallelic; Arthrogryposis multiplex congenita, MONDO:0015168, SENP7-related)
- PDSS2: red, (biallelic; Coenzyme Q10 deficiency, primary, 3 MIM#614652) PMID:29032433 PMID:25349199
- HNRNPU: red, (monoallelic; Epileptic encephalopathy, early infantile, 54, MIM#617391) PMID:28944577 PMID:28393272
- INPPL1: green, (biallelic; Opsismodysplasia MIM#258480) PMID:23273567 PMID:34529350
- SLC25A38: amber, (biallelic; Anaemia, sideroblastic, 2, pyridoxine-refractory, MIM#205950) PMID:19412178 PMID:31338833
- PLEKHA7: amber, (monoallelic; Cleft palate) PMID:29805042
- LARGE1: green, (biallelic; Muscular dystrophy-dystroglycanopathy (congenital with brain and eye anomalies), type A, 6, MIM# 613154) PMID:17436019
- LOXL3: green, (biallelic; Stickler syndrome, MONDO:0019354, LOXL3-related) PMID:25663169 PMID:26307084
- GRIN2D: red, (monoallelic; Epileptic encephalopathy, early infantile, 46, MIM# 617162; intellectual disability) PMID:27616483 PMID:30280376
- POLG2: red, (both monoallelic and biallelic (but biallelic mutations cause a more severe disease form); Mitochondrial DNA depletion syndrome 16 (hepatic type), OMIM:618528; Progressive external ophthalmoplegia with mitochondrial DNA deletions, autosomal dominant 4) PMID:16685652 PMID:21555342
- AMER1: green, (x-linked; Osteopathia striata with cranial sclerosis, MIM# 300373) PMID:28425981 PMID:20209645
- INPP5K: amber, (biallelic; Muscular dystrophy, congenital, with cataracts and intellectual disability MIM#617404) PMID:28190456 PMID:28190459
- PDHA1: green, (x-linked; Pyruvate dehydrogenase E1-alpha deficiency, MIM# 312170) PMID:26865159 PMID:33461977
- EN1 (engrailed homeobox 1): green, (biallelic; ENDOVE syndrome, limb-brain type - OMIM#619218) PMID:33568816
- DNAH2: red, (biallelic; Hydrops; complex congenital heart disease) PMID:32732226
- DNAAF4: green, (biallelic; Ciliary dyskinesia, primary, 25, MIM# 615482) PMID:23872636
- PIEZO1: green, (both monoallelic and biallelic; Dehydrated hereditary stomatocytosis with or without pseudohyperkalemia and/or perinatal edema, OMIM #194380; Lymphatic malformation 6, OMIM #616843) PMID:23695678 PMID:30712880
- DMRT2: green, (biallelic; Spondylocostal dysostosis 7, autosomal recessive, MIM# 621523) PMID:29681102
- GPI: green, (biallelic; Hemolytic anemia, nonspherocytic, due to glucose phosphate isomerase deficiency 613470) PMID:29227722 PMID:3796702
- TXNDC15 (thioredoxin domain containing 15): green, (biallelic; Meckel syndrome 14, MIM# 619879) PMID:41518077 PMID:39679447
- COX7B: green, (x-linked; Linear skin defects with multiple congenital anomalies 2, MIM#300887) PMID:23122588
- SNRPE: red, (monoallelic; Hypotrichosis 11, MIM #615059)
- ARHGAP29: green, (monoallelic; Clefting disorder, MONDO:0000358, ARHGAP29-related) PMID:27350171 PMID:23008150
- KYNU: green, (biallelic; Vertebral, cardiac, renal, and limb defects syndrome 2 , MIM#617661) PMID:28792876
- REN: green, (biallelic; Renal tubular dysgenesis, MIM#267430) PMID:31736371 PMID:16116425
- GATA6: green, (monoallelic; Pancreatic agenesis and congenital heart defects, MIM# 600001) PMID:31301121
- DCC: green, (both monoallelic and biallelic; Mirror movements 1 and/or agenesis of the corpus callosum, OMIM #157600; Gaze palsy, familial horizontal, with progressive scoliosis, 2,OMIM # 617542) PMID:20431009 PMID:31697046
- OSGEP: green, (biallelic; Galloway-Mowat syndrome 3, OMIM:617729; Galloway-Mowat syndrome 3, MONDO:0033007) PMID:28805828 PMID:28272532
- LRIG2 (leucine rich repeats and immunoglobulin like domains 2): green, (biallelic; Urofacial syndrome 2 (MIM#615112)) PMID:23313374 PMID:27855655
- TBR1: amber, (monoallelic; Intellectual developmental disorder with autism and speech delay, MIM# 606053) PMID:25232744 PMID:30250039
- ADD1: amber, (both monoallelic and biallelic (but biallelic mutations cause a more severe disease form); Neurodevelopmental disorder MONDO:0700092, ADD1-related) PMID:34906466
- CLMP: green, (biallelic; Congenital short bowel syndrome , MIM#615237) PMID:22155368
- DNAJB13: red, (biallelic; Primary ciliary dyskinesia) PMID:31342671 PMID:27486783
- XYLT1: green, (biallelic; Desbuquois dysplasia 2, MIM# 615777; Baratela-Scott syndrome) PMID:30554721 PMID:24581741
- STT3A: green, (both monoallelic and biallelic; Congenital disorder of glycosylation, type Iw, autosomal dominant - MIM#619714; Congenital disorder of glycosylation, type Iw, autosomal recessive - MIM#615596) PMID:34653363 PMID:23842455
- EIF2S3: green, (x-linked; MEHMO syndrome, OMIM:300148; MEHMO syndrome, MONDO:0010258) PMID:23063529 PMID:27333055
- PIDD1: green, (biallelic; Intellectual developmental disorder, autosomal recessive 75, with neuropsychiatric features and variant lissencephaly, MIM# 619827; Pachygyria) PMID:28397838 PMID:29302074
- DEPDC5: green, (monoallelic; Epilepsy, familial focal, with variable foci 1 MIM#604364) PMID:23542697 PMID:23542701
- SRGAP1: amber, (monoallelic; CAKUT, MONDO:0019719, SRGAP1-related) PMID:26026792
- H19: red, (monoallelic; Beckwith-Wiedemann syndrome  130650; Silver-Russell syndrome 180860)
- RXYLT1: green, (biallelic; Muscular dystrophy-dystroglycanopathy (congenital with brain and eye anomalies), type A, 10, MIM# 615041, MONDO:0014022) PMID:23217329 PMID:23519211
- EDNRB: green, (both monoallelic and biallelic; Waardenburg syndrome, type 4A, MIM#277580; ABCD syndrome, MIM#	600501)
- SCNN1G: green, (biallelic; Pseudohypoaldosteronism, type I - MIM#264350) PMID:8640238 PMID:11231969
- MAN1B1: red, (biallelic; Rafiq syndrome, MIM# 614202)
- FERMT3: red, (biallelic; Leukocyte adhesion deficiency, type III - MIM#612840) PMID:31068971 PMID:34485203
- SMC1A: green, (x-linked; Developmental and epileptic encephalopathy, 85, with or without midline brain defects, MONDO:0026771; Cornelia de Lange syndrome 2, OMIM:300590)
- CHRND: green, (biallelic; Multiple pterygium syndrome, lethal type, MIM# 253290; MONDO:0009668) PMID:29399782 PMID:18252226
- POP1 (POP1 ribonuclease P/MRP subunit): green, (biallelic; Anauxetic dysplasia 2, OMIM:617396; Anauxetic dysplasia 2, MONDO:0054561) PMID:21455487 PMID:27380734
- PLD1: green, (biallelic; Cardiac valvular defect, developmental, OMIM:212093) PMID:27799408 PMID:33645542
- ERCC5: green, (biallelic; Cerebrooculofacioskeletal syndrome 3, MIM# 616570; MONDO:0014696) PMID:32557569 PMID:32052936
- CACNA1C: green, (monoallelic; Timothy syndrome, MIM# 601005; Long QT syndrome 8, MIM# 618447) PMID:15454078
- SNAP25: amber, (monoallelic; Myasthenic syndrome, congenital, 18, MIM# 616330; Developmental and epileptic encephalopathy) PMID:25381298 PMID:25003006
- P3H1: green, (biallelic; Osteogenesis imperfecta, type VIII	610915) PMID:27864101 PMID:33737016
- LRRC32: amber, (biallelic; Cleft palate, proliferative retinopathy, and developmental delay - MIM#619074) PMID:30976112 PMID:41041957
- GNAS: green, (monoallelic; Pseudohypoparathyroidism Ia, MIM# 103580) PMID:29072892
- AHI1: green, (biallelic; Joubert syndrome 3, MIM# 608629) PMID:15322546 PMID:15467982
- MSTO1 (misato mitochondrial distribution and morphology regulator 1): green, (biallelic; Myopathy, mitochondrial, and ataxia, OMIM:617675; Mitochondrial myopathy-cerebellar ataxia-pigmentary retinopathy syndrome, MONDO:0044714) PMID:28544275 PMID:29339779
- RBP4: green, (monoallelic; Microphthalmia, isolated, with coloboma 10 MIM#616428) PMID:25910211 PMID:29178648
- LNPK: green, (biallelic; Neurodevelopmental disorder with epilepsy and hypoplasia of the corpus callosum MIM#618090)
- HEXA: red, (biallelic; Tay-Sachs disease - MIM#272800)
- SCNN1B: green, (both monoallelic and biallelic; Pseudohypoaldosteronism, type I - MIM#264350)
- DYNC2I2: green, (biallelic; Short-rib thoracic dysplasia 11 with or without polydactyly, MIM# 615633) PMID:24183449 PMID:24183451
- ERMARD: red, (monoallelic; Periventricular nodular heterotopia 6  (MIM#615544)) PMID:27087860 PMID:24056535
- NR2F1: red, (monoallelic; Bosch-Boonstra-Schaaf optic atrophy syndrome, MIM# 615722) PMID:32275123
- ACBD5 (acyl-CoA binding domain containing 5): red, (biallelic; Retinal dystrophy with leukodystrophy - MIM#618863) PMID:27799409 PMID:23105016
- PLEC: green, (both monoallelic and biallelic; Epidermolysis bullosa simplex 5C, with pyloric atresia	MIM#612138; Epidermolysis bullosa simplex with muscular dystrophy, MIM# 226670) PMID:22144912 PMID:31509265
- TGFBR1: green, (both monoallelic and biallelic (but biallelic mutations cause a more severe disease form); Loeys-Dietz syndrome 1, MIM# 609192)
- BFSP2: green, (monoallelic; Cataract 12, multiple types, MIM# 611597) PMID:10729115 PMID:10739768
- ARID1A: green, (monoallelic; Coffin-Siris syndrome 2 (MIM#614607)) PMID:23929686 PMID:22426308
- CRPPA: green, (biallelic; Muscular dystrophy-dystroglycanopathy (congenital with brain and eye anomalies), type A, 7, MIM# 614643) PMID:22522421 PMID:22522420
- CPAP: green, (biallelic; Microcephaly 6, primary, autosomal recessive, MIM# 608393; Seckel syndrome 4, MIM# 613676) PMID:20522431 PMID:23166506
- SIX3: green, (monoallelic; Holoprosencephaly 2, MIM# 157170; Schizencephaly (MIM#269160)) PMID:20157829 PMID:21976454
- CRYGD (crystallin gamma D): green, (monoallelic; Cataract 4, multiple types, MIM# 115700) PMID:9927684 PMID:10915766
- HEXB: red, (biallelic; Sandhoff disease, infantile, juvenile, and adult forms-MIM#268800) PMID:23046579 PMID:24613245
- PTPN23: green, (biallelic; Neurodevelopmental disorder and structural brain anomalies with or without seizures and spasticity, MIM# 618890) PMID:31395947 PMID:29899372
- ENPP1: amber, (biallelic; Arterial calcification, generalized, of infancy, 1, MIM3 208000; Hypophosphatemic rickets, autosomal recessive, 2, MIM# 613312) PMID:19521093
- HES7: green, (biallelic; Spondylocostal dysostosis 4, autosomal recessive 613686) PMID:29459493 PMID:23897666
- UBE3B: green, (biallelic; Kaufman oculocerebrofacial syndrome, MIM# 244450; MONDO:0009485) PMID:23200864 PMID:23200864
- ABL1: green, (both monoallelic and biallelic; Congenital heart defects and skeletal malformations syndrome, MONDO:0060532; Congenital heart defects and skeletal malformations, OMIM:617602) PMID:33461977 PMID:28288113
- HSD17B3: green, (biallelic; Pseudohermaphroditism, male, with gynecomastia 264300)
- PEX6: green, (biallelic; Peroxisome biogenesis disorder 4A (Zellweger) (MIM#614862)) PMID:21031596 PMID:9877282
- GLMN: red, (monoallelic; Glomuvenous malformations MIM#138000)
- MAPRE2: green, (both monoallelic and biallelic (but biallelic mutations cause a more severe disease form); Symmetric circumferential skin creases, congenital, 2, MIM#616734) PMID:31903734 PMID:31502381
- SLC2A10: green, (biallelic; Arterial tortuosity syndrome, MIM# 208050)
- RYR1: green, (biallelic; Fetal akinesia sequence) PMID:32655342 PMID:32097819
- NDE1: green, (biallelic; Microcephaly with lissencephaly and/or hydranencephaly, MONDO:0700116) PMID:21529752 PMID:21529751
- TTC19: red, (biallelic; Mitochondrial complex III deficiency, nuclear type 2 (MIM#615157)) PMID:23532514 PMID:24368687
- CYP2U1: red, (biallelic; Spastic paraplegia 56, autosomal recessive, MIM#615030)
